# innervation (GO:0060384)

Organism: Rattus norvegicus
Source: miEAA, GO Annotations indirect mature

microRNAs (1):
rno-miR-31a-5p
